Organism: Homo sapiens
Source: Harmonizome dataset GO Biological Process Annotations 2025
Set type: biological process
Association: gene-biological process associations from curated gene annotations
Measurement: association by literature curation

Genes (45):
- ACTN2 (actinin alpha 2)
- AKT1 (AKT serine/threonine kinase 1)
- ANKRD13A (ankyrin repeat domain 13A)
- APP (amyloid beta precursor protein)
- BTN3A3 (butyrophilin subfamily 3 member A3)
- CAV3 (caveolin 3)
- CDK9 (cyclin dependent kinase 9)
- CLDN18 (claudin 18)
- COMMD1 (copper metabolism domain containing 1)
- CORO2B (coronin 2B)
- CTNNA1 (catenin alpha 1)
- GDI2 (GDP dissociation inhibitor 2)
- GOPC (golgi associated PDZ and coiled-coil motif containing)
- GPM6B (glycoprotein M6B)
- GSK3B (glycogen synthase kinase 3 beta)
- ILRUN (inflammation and lipid regulator with UBA-like and NBR1-like domains)
- LATS1 (large tumor suppressor kinase 1)
- LATS2 (large tumor suppressor kinase 2)
- LEPROT (leptin receptor overlapping transcript)
- LILRB4 (leukocyte immunoglobulin like receptor B4)
- LZTFL1 (leucine zipper transcription factor like 1)
- MACROH2A1 (macroH2A.1 histone)
- MARK3 (microtubule affinity regulating kinase 3)
- METAP1 (methionyl aminopeptidase 1)
- MFHAS1 (multifunctional ROCO family signaling regulator 1)
- MTOR (mechanistic target of rapamycin kinase)
- NACA (nascent polypeptide associated complex subunit alpha)
- NEDD4L (NEDD4 like E3 ubiquitin protein ligase)
- NSFL1C (NSFL1 cofactor)
- OTUD7B (OTU deubiquitinase 7B)
- PIAS4 (protein inhibitor of activated STAT 4)
- PICALM (phosphatidylinositol binding clathrin assembly protein)
- RIPOR2 (RHO family interacting cell polarization regulator 2)
- RNF4 (ring finger protein 4)
- ROCK2 (Rho associated coiled-coil containing protein kinase 2)
- SIN3A (SIN3 transcription regulator family member A)
- SIRT6 (sirtuin 6)
- SNX33 (sorting nexin 33)
- SPI1 (Spi-1 proto-oncogene)
- TAX1BP3 (Tax1 binding protein 3)
- TRIM40 (tripartite motif containing 40)
- TTBK2 (tau tubulin kinase 2)
- UBXN2B (UBX domain protein 2B)
- VCP (valosin containing protein)
- YWHAZ (tyrosine 3-monooxygenase/tryptophan 5-monooxygenase activation protein zeta)

Set: negative regulation of protein localization
Link: http://amigo.geneontology.org/amigo/term/GO:1903828
